Organism: Homo sapiens
Source: Rat Genome Database disease ontology annotations
Evidence codes: EXP inferred from experiment; IAGP association of genotype and phenotype

Genes annotated directly (1):
- DOLK (dolichol kinase): EXP from CTD; IAGP from ClinVar; IAGP from OMIM; 5 more

Disease: congenital disorder of glycosylation Im
A congenital disorder of glycosylation I that is characterized by muscular hypotonia and ichthyosis and has material basis in homozygous mutation in the DOLK gene, which encodes the enzyme responsible for the final step of the de novo biosynthesis of dolichol phosphate, on chromosome 9q34.
Identifier: DOID:0080565
Synonyms: CDG1m; CDG Im; CDGIm; congenital disorder of glycosylation 1m; Congenital Disorder of Glycosylation Type 1M; congenital disorder of glycosylation, type Im
Parent terms: is a congenital disorder of glycosylation type I; is a autosomal recessive disease
